rRNA 2'-O-methylation
Gallus gallus, Gene Ontology annotations

The addition of a methyl group to the 2'-oxygen atom of a nucleotide residue in an rRNA molecule during ribosome biogenesis.

Identifier: GO:0000451
Parent terms: is a rRNA methylation
Aspect: biological process
Evidence codes: IEA electronic annotation

Genes annotated directly (2):
- MRM1 (mitochondrial rRNA methyltransferase 1): involved in, IEA
- MRM3 (mitochondrial rRNA methyltransferase 3): involved in, IEA
